glycero-3-phosphocholine acyltransferase activity
Candida tropicalis MYA-3404, Gene Ontology annotations

Catalysis of the reaction:acyl-CoA + glycerophosphocholine = CoA + 1-acyl-sn-glycero-3-phosphocholine.

Identifier: GO:0106158
Synonyms: glycerophosphocholine O-acyltransferase activity; GPACT activity
Parent terms: is a acyltransferase activity, transferring groups other than amino-acyl groups
Aspect: molecular function
Evidence codes: IEA electronic annotation

Genes annotated directly (1):
- CTRG_03300 (glycerophosphocholine acyltransferase): enables, IEA
